positive regulation of mast cell degranulation (GO:0043306)
Mus musculus, miEAA, GO Annotations indirect mature

microRNAs (32):
- mmu-miR-335-3p
- mmu-miR-151-5p
- mmu-miR-3065-5p
- mmu-miR-362-3p
- mmu-miR-290a-5p
- mmu-miR-758-3p
- mmu-miR-152-3p
- mmu-miR-135b-5p
- mmu-miR-148a-3p
- mmu-miR-340-5p
- mmu-miR-339-5p
- mmu-miR-1192
- mmu-miR-1960
- mmu-miR-135a-5p
- mmu-miR-24-3p
- mmu-miR-7b-5p
- mmu-miR-495-3p
- mmu-miR-434-3p
- mmu-miR-543-3p
- mmu-miR-453
- mmu-miR-1933-3p
- mmu-let-7a-5p
- mmu-miR-3066-5p
- mmu-miR-7a-5p
- mmu-miR-362-5p
- mmu-miR-125a-5p
- mmu-miR-292a-5p
- mmu-miR-3097-3p
- mmu-let-7e-5p
- mmu-miR-329-3p
- mmu-miR-148b-3p
- mmu-miR-717
